Organism: Gallus gallus
Source: miEAA, miRBase Seed family mature

microRNAs (1):
- gga-miR-6550-5p

microRNA set: AAGCAGC
